New Jersey polyomavirus-2013 alternative T antigen
Homo sapiens, Enrichr library Virus-Host PPI P-HIPSTer 2020

Set type: human proteins that interact, or are predicted to interact, with a virus or viral protein
Resource: http://phipster.org/

Genes (21):
APP, BAG3, CTNNB1, ESR1, GRB2, HSPA4, HSPA8, PIK3R1, PPP2R1A, PPP2R1B, SFN, SPTAN1, SRC, STAT1, STAT3, YWHAB, YWHAE, YWHAG, YWHAH, YWHAQ, YWHAZ
